microRNA set: Nasopharynx
Species: Homo sapiens
Database: miEAA, miRWalk Organs mature

microRNAs (1):
- hsa-miR-200a-3p
